Set: Exudative Macular Degeneration
Species: Homo sapiens
Database: Harmonizome dataset DisGeNET Gene-Disease Associations
Link: https://www.disgenet.org/browser/0/1/0/C2237660
Set type: disease
Association: gene-disease associations curated from genetic association studies
Measurement: genetic association by data aggregation from genome-wide association and other genetic association studies

Genes (44):
ABCA1 ACAD10 ALDH1A2 AMD1 APOE ARHGAP21 ARMS2 B3GLCT C2 C3 C9 CETP CFB CFH CFHR5 CFI CNN2 COL4A3 COL8A1 CYP21A2 EXOC3L2 EXOC5 FGD6 FUT6 HTRA1
KCNT2 LHFPL6 LIPC MARK4 NPLOC4 PBX2 PILRA RAD51B RDH5 SKIC2 SLC16A8 SLC44A4 SRPK2 SYN3 TMEM97 TNR TRPM3 VEGFA WHR1
